Gene list: LSB3
Organism: Saccharomyces cerevisiae
Source: YeastEnrichr library PPI Hubs BioGRID 2018
Set type: interaction partners of the named gene

Genes (125):
ABP1 ACF2 ACF4 AIM3 AKL1 APP1 AQR1 ARHGAP9 ARK1 ARO1 ATG1 ATG18 BAP2 BNI1 BOS1 BSP1 CBLB CDC6 CKB2 CMR1 CRM1 CSE1 CUE5 DCK1 DDX17
DED1 DHH1 DIE2 DNF1 DNF3 DSN1 ECM25 ENT2 ENT5 ERD1 ERG12 ERT1 EXG2 FIN1 FUS2 FXR2 GCN1 GFAP GIS2 GMH1 GRS2 GTS1 GYL1 GYP5 HCLS1
HSP104 HSP82 HUA1 HUA2 INP52 INP53 KSP1 KTR3 LAS17 LDB17 LEC1 LSB3 MCM6 MET31 MMS22 MMS4 MRP4 MRX9 MYO5 NUP100 PFK1 PHO85 PKC1 RAD33 RBD2
ROG1 RPN11 RRP7 RVB1 RVB2 RVS167 SAP155 SAS2 SDH9 SEC8 SF3B4 SKY1 SLA1 SLA2 SNA3 SPB4 SPT5 SRL1 SSA1 SSB1 SSB2 SSK2 STB5 STP22 SUM1
SYP1 SYS1 TAT1 TDA7 TPD3 TRM732 TVP15 UBP15 UBP7 ULP2 VPS37B VPS54 VPS73 WWM1 YAP1802 YBP2 YCK1 YDL012C YET3 YME2 YMR253C YOL107W YRF1-1 YSC84 ZBTB7B
